ATOMOXETINE HYDROCHLORIDE
Homo sapiens, Harmonizome dataset DGIdb Drug Targets 2026

Link: https://dgidb.org/results?searchType=drug&searchTerms=ATOMOXETINE HYDROCHLORIDE
Set type: drug
Association: protein-drug associations by data aggregation and curation
Measurement: association by data aggregation

Genes (7):
- JUN (Jun proto-oncogene, AP-1 transcription factor subunit)
- SLC6A2 (solute carrier family 6 member 2)
- HTR7 (5-hydroxytryptamine receptor 7)
- SLC6A3 (solute carrier family 6 member 3)
- TSHR (thyroid stimulating hormone receptor)
- SLC6A4 (solute carrier family 6 member 4)
- CYP2D6 (cytochrome P450 family 2 subfamily D member 6 (gene/pseudogene))
